Organism: Schizosaccharomyces pombe
Source: PomBase single-locus phenotype annotations

Genes whose perturbation gives this phenotype (11):
- act1 (actin): act1-32 (amino_acid_mutation, Not assayed or wild type, microscopy) PMID:10371213
- adf1 (cofilin): adf1+ (wild_type, Knockdown, microscopy) PMID:16467379
- bgs1 (primary septum and spore wall linear 1,3-beta-glucan synthase catalytic subunit Bgs1): cps1-191 (unknown, Not assayed or wild type, microscopy) PMID:16687577
- cdc15 (F-BAR domain protein Cdc15): cdc15-140 (unknown, Not assayed or wild type, microscopy) PMID:7634333
- cdc16 (two-component GAP Cdc16): cdc16-116 (amino_acid_mutation, Not assayed or wild type, microscopy) PMID:16687577
- cdc3 (profilin): cdc3+ (wild_type, Overexpression, microscopy) PMID:8207058; cdc3-124 (amino_acid_mutation, Not assayed or wild type, microscopy) PMID:8207058; cdc3delta (deletion, microscopy) PMID:8207058
- mad2 (mitotic spindle checkpoint protein Mad2): mad2+ (wild_type, Overexpression, microscopy) PMID:12186944
- mid1 (anillin-related medial ring protein Mid1): mid1-18 (amino_acid_mutation, Not assayed or wild type, microscopy) PMID:16687577
- mpg1 (mannose-1-phosphate guanyltransferase Mpg1): mpg1+ (wild_type, Knockdown, microscopy) PMID:16049679
- myo2 (myosin II heavy chain myo2): N-degron:myo2+ (fusion_or_chimera, Not assayed or wild type, microscopy) PMID:30928696
- wis1 (mitogen-activated protein kinase kinase Wis1): wis1-DD (amino_acid_mutation, Not assayed or wild type, microscopy) PMID:32915139

Further genes annotated to more specific terms (3):
for3, rng3, cdc12

Phenotype: abolished actomyosin contractile ring assembly
A cytokinesis phenotype observed in the vegetative growth phase of the life cycle in which the assembly and distribution of actin filaments and associated proteins does not occur, resulting in the failure to form an actomyosin contractile ring.
Identifier: FYPO:0001009
Synonyms: abolished actomyosin contractile ring assembly during vegetative growth; abolished contractile ring assembly; abolished cytokinetic contractile ring assembly; abolished mitotic contractile ring assembly; actomyosin contractile ring assembly abolished
Parent terms: is a abnormal actomyosin contractile ring assembly
Child terms with annotated genes: abolished actomyosin contractile ring assembly, clumped medial cortical nodes (5)
